Relations of Homo sapiens SNORD58B in curated interaction databases, through Pathway Commons

SNORD58B interacts with RIGI (BioGRID) [PMID 32513696].